aggresome assembly
Canis lupus familiaris, Gene Ontology annotations

The aggregation, arrangement and bonding together of a set of components to form an aggresome; requires the microtubule cytoskeleton and dynein.

Identifier: GO:0070842
Parent terms: is a inclusion body assembly
Aspect: biological process
Evidence codes: IEA electronic annotation

Genes annotated directly (3):
- HDAC6 (histone deacetylase 6): involved in, IEA
- PRKN (parkin RBR E3 ubiquitin protein ligase): involved in, IEA
- TRIM37 (tripartite motif containing 37): involved in, IEA
